Relations of Homo sapiens ARHGAP33 in curated interaction databases, through Pathway Commons

ARHGAP33 interacts with ADAM10 (IntAct) [PMID 25036101]; CYSRT1 (IntAct/BioGRID) [PMID 32296183]; FYN (IntAct/HPRD) [PMID 16777849]; NEK6 (BioGRID) [PMID 20873783]; PRC1 (BioGRID) [PMID 31586073]; RAC1 (IntAct/BioGRID) [PMID 20936779]; SMARCA2 (BioGRID) [PMID 31753913]; TOP3B (BioGRID) [PMID 35748872].